GO term: diadenosine pentaphosphate catabolic process
Species: Nakaseomyces glabratus CBS 138
Database: Gene Ontology annotations
Description: The chemical reactions and pathways resulting in the breakdown of diadenosine pentaphosphate.
Identifier: GO:1901907
Synonyms: diadenosine pentaphosphate catabolism; diadenosyl pentaphosphate breakdown; diadenosyl pentaphosphate catabolic process; diadenosyl pentaphosphate catabolism; diadenosyl pentaphosphate degradation
Parent terms: is a diadenosine polyphosphate catabolic process
Aspect: biological process
Evidence codes: IEA electronic annotation

Genes annotated directly (1):
- CAGL0L04422g: acts upstream of or within, IEA
